Organism: Canis lupus familiaris
Source: Gene Ontology annotations
Aspect: biological process
Evidence codes: IEA electronic annotation

Genes annotated directly (1):
- SARM1 (sterile alpha and TIR motif containing 1): involved in, IEA

GO term: negative regulation of MyD88-independent toll-like receptor signaling pathway
Any process that stops, prevents, or reduces the frequency, rate, or extent of MyD88-independent toll-like receptor signaling pathway.
Identifier: GO:0034128
Synonyms: negative regulation of MyD88-independent TLR signaling pathway; negative regulation of MyD88-independent toll-like receptor signalling pathway
Parent terms: is a negative regulation of toll-like receptor signaling pathway; is a regulation of MyD88-independent toll-like receptor signaling pathway
Regulates: negatively regulates MyD88-independent toll-like receptor signaling pathway
